suckling behavior (GO:0001967)
Rattus norvegicus, miEAA, GO Annotations indirect mature

microRNAs (1):
rno-miR-195-5p
